Cell type: Macrophage, Epithelium
Species: Mus musculus
Database: CellMarker 2.0
Cell Ontology: CL:0000235
Papers: The orchestrated cellular and molecular responses of the kidney to endotoxin define a precise sepsis timeline. eLife 2021 (PMID 33448928)
Tissue: Epithelium
Condition: normal

Marker genes (5):
- Slc5a2 (solute carrier family 5 (sodium/glucose cotransporter), member 2): experiment (PMID 33448928)
- Itgam (integrin alpha M): reported as Cd11b; experiment (PMID 33448928)
- Mki67 (antigen identified by monoclonal antibody Ki 67): experiment (PMID 33448928)
- Aqp1 (aquaporin 1): experiment (PMID 33448928)
- Cdk1 (cyclin dependent kinase 1): experiment (PMID 33448928)
